# ComR/MarR iModulon

Organism: Escherichia coli K-12 MG1655
Source: iModulonDB, dataset precise815
Method: independent component analysis of an RNA expression compendium
Expression variance explained: 0.15%

Member genes:
- ybdD (b4512): conserved protein YbdD [Function unknown]
- bhsA (b1112): DUF1471 domain-containing multiple stress resistance outer membrane protein BhsA [Cell wall/membrane/envelope biogenesis]
- ymgM (b4740): protein YmgM
- marR (b1530): DNA-binding transcriptional repressor MarR [Transcription]
- marA (b1531): DNA-binding transcriptional dual regulator MarA [Transcription]
- marB (b1532): multiple antibiotic resistance protein [Function unknown]
- yhcN (b3238): DUF1471 domain-containing stress-induced protein YhcN [Function unknown]
- aaeB (b3240): aromatic carboxylic acid efflux pump subunit AaeB [Intracellular trafficking, secretion, and vesicular transport]
- aaeA (b3241): aromatic carboxylic acid efflux pump membrane fusion protein [Defense mechanisms]
- aaeX (b3242): DUF1656 domain-containing protein AaeX [Function unknown]

Regulator: ComR or MarR
Category: Metal Homeostasis
Overlap with the known regulon: precision 40%, recall 100%
